apical ectodermal ridge pectoral fin bud
Danio rerio, FishEnrichr library Phenotype GeneRIF Predicted zscore

Set type: genes predicted for the term from their co-expression with genes already linked to it

Genes (71):
- gli2a (GLI family zinc finger 2a)
- cfl1l (cofilin 1 (non-muscle), like)
- fras1 (Fraser extracellular matrix complex subunit 1)
- sox5 (SRY-box transcription factor 5)
- bhlha9 (basic helix-loop-helix family, member a9)
- prdm5 (PR domain containing 5)
- dlx3b (distal-less homeobox 3b)
- prdm1a (PR domain containing 1a, with ZNF domain)
- fgf2 (fibroblast growth factor 2)
- mmp14a (matrix metallopeptidase 14a (membrane-inserted))
- fbn3 (fibrillin 3)
- hmcn2 (hemicentin 2)
- mmp2 (matrix metallopeptidase 2)
- mmp11a (matrix metallopeptidase 11a)
- sparc (secreted protein, acidic, cysteine-rich (osteonectin))
- twist3 (twist3)
- angptl2b (angiopoietin like 2b)
- frem3 (Fras1 related extracellular matrix 3)
- rpl5a (ribosomal protein L5a)
- kremen1 (kringle containing transmembrane protein 1)
- mdka (midkine a)
- col4a5 (collagen type IV alpha 5 chain)
- atp1a1a.2 (ATPase Na+/K+ transporting subunit alpha 1a, tandem duplicate 2)
- agr2 (anterior gradient 2)
- vap (vascular associated protein)
- itgav (integrin subunit alpha V)
- klf6a (KLF transcription factor 6a)
- itgb1a (integrin subunit beta 1a)
- mmp14b (matrix metallopeptidase 14b (membrane-inserted))
- fgf10a (fibroblast growth factor 10a)
- lum (lumican)
- tfap2c (transcription factor AP-2 gamma (activating enhancer binding protein 2 gamma))
- sp9 (sp9 transcription factor)
- pax9 (paired box 9)
- fgfr2 (fibroblast growth factor receptor 2)
- wnt5b (wingless-type MMTV integration site family, member 5b)
- mmp11b (matrix metallopeptidase 11b)
- bmp2a (bone morphogenetic protein 2a)
- col18a1a (collagen type XVIII alpha 1 chain a)
- hes1 (hes family bHLH transcription factor 1)
- col4a6 (collagen, type IV, alpha 6)
- fgfr1a (fibroblast growth factor receptor 1a)
- loxa (lysyl oxidase a)
- itga8 (integrin subunit alpha 8)
- plod1a (procollagen-lysine, 2-oxoglutarate 5-dioxygenase 1a)
- egfl6 (EGF like domain multiple 6)
- vwa2 (von Willebrand factor A domain containing 2)
- pdgfra (platelet-derived growth factor receptor, alpha polypeptide)
- abcc6a (ATP binding cassette subfamily C member 6a)
- ntn2 (netrin 2)
- cdon (cell adhesion associated, oncogene regulated)
- fbln1 (fibulin 1)
- creb3l2 (cAMP responsive element binding protein 3 like 2)
- aqp3a (aquaporin 3a)
- adgrg6 (adhesion G protein-coupled receptor G6)
- col12a1b (collagen, type XII, alpha 1b)
- col1a1a (collagen, type I, alpha 1a)
- anxa3a (annexin A3a)
- adgra2 (adhesion G protein-coupled receptor A2)
- lama5 (laminin subunit alpha 5)
- fzd2 (frizzled class receptor 2)
- igf1rb (insulin like growth factor 1b receptor)
- and2 (actinodin2)
- and1 (actinodin1)
- hoxc9a (homeobox C9a)
- thbs4b (thrombospondin 4b)
- myh9a (myosin, heavy chain 9a, non-muscle)
- col1a1b (collagen, type I, alpha 1b)
- disp1 (dispatched RND transporter family member 1)
- frem2a (FRAS1 related extracellular matrix 2a)
- fgfrl1b (fibroblast growth factor receptor like 1b)
